MP_ABNORMAL_NEOCORTEX_MORPHOLOGY
Mus musculus, MSigDB 2026.2.Mm, Mammalian Phenotype Ontology

any structural anomaly of the larger part of the mammalian cerebral cortex, distinguished from the allocortex by being composed of a larger number of nerve cells arranged in six layers

Exact source: MP:0008547

Members (49):
- Aspm (abnormal spindle microtubule assembly)
- Id4 (inhibitor of DNA binding 4)
- Hnrnpa3 (heterogeneous nuclear ribonucleoprotein A3)
- Clcn7 (chloride channel, voltage-sensitive 7)
- Gmppa (GDP-mannose pyrophosphorylase A)
- Esr2 (estrogen receptor 2 (beta))
- Magoh (mago homolog, exon junction complex core component)
- Pafah1b1 (platelet-activating factor acetylhydrolase, isoform 1b, subunit 1)
- Shtn1 (shootin 1)
- Arhgap33 (Rho GTPase activating protein 33)
- Ccdc88a (coiled coil domain containing 88A)
- Cadm1 (cell adhesion molecule 1)
- Zbtb18 (zinc finger and BTB domain containing 18)
- Nfix (nuclear factor I/X)
- Wdfy3 (WD repeat and FYVE domain containing 3)
- Foxc1 (forkhead box C1)
- Man2c1 (mannosidase, alpha, class 2C, member 1)
- Cep135 (centrosomal protein 135)
- Npc1 (NPC intracellular cholesterol transporter 1)
- Brinp1 (bone morphogenic protein/retinoic acid inducible neural specific 1)
- Fkrp (fukutin related protein)
- Cdk5rap2 (CDK5 regulatory subunit associated protein 2)
- Pros1 (protein S (alpha))
- Spock3 (sparc/osteonectin, cwcv and kazal-like domains proteoglycan 3)
- Mks1 (MKS transition zone complex subunit 1)
- Slc1a4 (solute carrier family 1 (glutamate/neutral amino acid transporter), member 4)
- Pantr2 (POU domain, class 3, transcription factor 3 adjacent noncoding transcript 2)
- Nr2f1 (nuclear receptor subfamily 2, group F, member 1)
- Dmrt3 (doublesex and mab-3 related transcription factor 3)
- Pqbp1 (polyglutamine binding protein 1)
- Ncaph2 (non-SMC condensin II complex, subunit H2)
- Erbb3 (erb-b2 receptor tyrosine kinase 3)
- Cux2 (cut-like homeobox 2)
- Pomgnt1 (protein O-linked mannose beta 1,2-N-acetylglucosaminyltransferase)
- Foxg1 (forkhead box G1)
- Itpr3 (inositol 1,4,5-triphosphate receptor 3)
- Tmem94 (transmembrane protein 94)
- Dmrta2 (doublesex and mab-3 related transcription factor like family A2)
- Elp2 (elongator acetyltransferase complex subunit 2)
- Htt (huntingtin)
- Arhgap11a (Rho GTPase activating protein 11A)
- Dlg3 (discs large MAGUK scaffold protein 3)
- Chd7 (chromodomain helicase DNA binding protein 7)
- Lhx2 (LIM homeobox protein 2)
- Arx (aristaless related homeobox)
- Wdr62 (WD repeat domain 62)
- Mcph1 (microcephaly, primary autosomal recessive 1)
- Arfgef1 (ARF guanine nucleotide exchange factor 1)
- Pex11b (peroxisomal biogenesis factor 11 beta)
